TIGD5 human tf ARCHS4 coexpression
Homo sapiens, Enrichr library ARCHS4 TFs Coexp

Set type: genes whose expression correlates most with the named gene across public RNA-seq samples
Resource: http://amp.pharm.mssm.edu/archs4

Genes (299):
NCOR2, RABL6, RP11-4M23.4, MAGEA10, SETD9, CTU1, DAZAP1, MAZ, NTN3, MBD3, MGC2752, RP11-563H6.1, BTN3A2, ISOC2, MRPL14, FREY1, SLC2A4RG, MOGS, ZHX1-C8orf76, PMVK, ZMYND19, TAOK2, NELFB, CDT1, TONSL,
SLC4A2, CDKN2A, UBE2M, AP000687.1, TRIM8, TMEM259, WAS, GPR137, PPP1R14B, OGFR, LRRC14, CDK16, PLEC, AKT1S1, ZDHHC8, MRPL4, FASTK, TRMT61A, OGFOD3, BRD9, FTH1P7, PIEZO1, FAM74A4, CORO1B, CENPB,
FGD1, ZNF646, PUS1, E4F1, H2AX, DNPH1, GUSBP3, SAPCD2, NLE1, B4GALT2, RP11-812I20.2, VPS51, EIF4G1, ADAM15, BOP1, AKT1, NPLOC4, EIF3B, AP4M1, SEC14L3, RP11-809N15.3, PCNX3, RPTOR, MTA2, ERF,
KLF16, TOMM40, GRWD1, DDX54, TRAF7, PPAN, RIN1, RPS2, FSCN2, CD151, FGFRL1, SLC1A5, TEDC1, EPHB4, NRBP2, RP11-447H19.4, CPTP, KAZALD1, TRIM28, IRF2BP1, INTS1, AXIN1, PRMT1, EEF2, U2AF2,
MAP2K2, TELO2, ST3GAL2, NECAB3, SENP5, CCNF, DHX40P1, SCRIB, ENTR1, SRM, VARS1, GNB2, ZNF768, TRIM11, CMTR2, BTBD2, TRBV13, TSSK5P, PKN3, TBL3, E2F1, PRCC, ANKRD9, RNF40, GON4L,
SMARCD2, INCENP, STRN4, FHIT, GJD3, RP11-544A12.5, FLNA, INPPL1, DVL3, DUS1L, DYNC2I2, MYBBP1A, SSR4P1, MYO19, CAPN15, LRP3, PUSL1, TSR2, RPS27P29, PAK4, SLC33A2, QSOX2, TRAP1, METAP1D, NDOR1,
TTLL12, FASTKD4, RP4-575N6.2, SUGT1P2, PLCD3, RPS6KA4, KAT14, PGP, PKMYT1, FPGS, SH3GLB2, DBT, HSF1, PKN1, PHLDA3, ZNF224, SYMPK, ANAPC2, STUB1, RPL8, ZNF865, FTH1P16, SLC25A10, RP1-191J18.65, GANAB,
AC073333.1, PPP1R37, AC007563.4, OXA1L, LMNB2, EPN1, THOP1, PPP1R26, PSMD8, RP11-345J4.6, FBXW5, DHX37, RP11-296P7.4, EME2, LRFN4, AC005251.3, H3P16, CTC-454I21.3, SAMD1, FZR1, PGAM5, KMT2A, SENP3, SLC27A4, ADCY3,
MRPL38, NACC1, DHX34, KIAA2013, B3GALT6, MED22, SETD1A, JMJD8, PES1, RPL32P33, PTGES2, MAEA, LRRC45, FBXL19, LYLDT1, NOC2L, ZNF71, ATP5MGP3, SLC52A2, LY6K, TUBGCP2, TMEM250, PAQR4, SAMD11, MEPCE,
CAD, RP13-977J11.5, SP140L, RECQL4, SBF1, ZNF384, ADAMTS7P1, GIPC1, PTBP1, ZNF282, SACK1G, INTS5, TBC1D10B, ATP6V0C, WIZ, RPL37AP8, PITX1, CCDC71, SREBF1, CLUH, POLRMT, UST, BRAT1, SCYL1, MICALL1,
UBE2Z, IER5L, LSM10, RTEL1, UPF1, JMJD4, UBIAD1, ATAD3B, TEKTIP1, KDM5C, EEF1D, ALYREF, FBRSL1, PPAN-P2RY11, IPO4, UBE2S, DRAP1, THEM6, SNAPC4, IRAK1, NCLN, BCAR1, ZNF598, RNPEPL1, ZNF787,
CSNK1E, ZNF836, EIF3G, TRMT2A, TSHZ1, KHSRP, STK11, ARFRP1, RRP1, C8orf82, SACK1H, ATAD3A, DVL1, ATP5MG, GCN1, ZNF324, RP11-25I15.1, ENSA, MC1R, SPINDOC, CTB-50L17.10, SCAF1, TRIP6, RPUSD1
